Organism: Drosophila melanogaster
Source: Gene Ontology annotations
Aspect: cellular component
Evidence codes: IBA biological aspect of ancestor; IDA direct assay; IEA electronic annotation; IPI physical interaction; ISS sequence or structural similarity; NAS non-traceable author statement; TAS traceable author statement

Genes annotated directly (10):
- Cdk7 (Cyclin-dependent kinase 7): part of, IDA PMID:17339330; IDA PMID:19008953; NAS PMID:19008953; IPI with hay, CycH, Mat1, mrn PMID:25431422; 2 more
- CycH (Cyclin H): part of, IDA PMID:19008953; NAS PMID:19008953; IPI with hay, Mat1, mrn, Xpd PMID:25431422; ISS PMID:10908585
- hay (haywire): part of, TAS PMID:1454518; NAS PMID:19008953; IPI with CycH, Mat1, mrn, Xpd PMID:25431422; IDA PMID:8650170; 2 more
- Mat1 (Menage a trois 1): part of, NAS PMID:19008953; IPI with hay, CycH, mrn, Xpd PMID:25431422; IEA; IBA; 1 more
- mrn (marionette): part of, IDA PMID:17339330; NAS PMID:19008953; IPI with hay, CycH, Mat1, Xpd PMID:25431422; IBA; 1 more
- Ssl1 (Suppressor of stem-loop mutation): part of, IDA PMID:17339330; IDA PMID:19008953; NAS PMID:19008953; ISS PMID:10908585
- Tfb1: part of, IDA PMID:19008953; NAS PMID:19008953; IBA; ISS PMID:10908585
- Tfb4: part of, NAS PMID:19008953; IBA; IEA; ISS PMID:10908585
- Tfb5: part of, IDA PMID:19008953; NAS PMID:19008953; IBA
- Xpd (Xeroderma pigmentosum D): part of, NAS PMID:19008953; IPI with hay, CycH, Mat1, mrn PMID:25431422; ISS PMID:10198066; ISS PMID:10908585

GO term: transcription factor TFIIH holo complex
A complex that is capable of kinase activity directed towards the C-terminal Domain (CTD) of the largest subunit of RNA polymerase II and is essential for initiation at RNA polymerase II promoters in vitro. It is composed of the core TFIIH complex and the TFIIK complex.
Identifier: GO:0005675
Synonyms: cyclin-dependent protein kinase activating kinase holoenzyme complex; holo TFIIH complex
Parent terms: is a nuclear cyclin-dependent protein kinase holoenzyme complex; is a carboxy-terminal domain protein kinase complex; is a RNA polymerase II transcription regulator complex; part of RNA polymerase II, holoenzyme
Child terms with annotated genes: core TFIIH complex portion of holo TFIIH complex (1); transcription factor TFIIK complex (2)
